Neural cells, Striatal
Mus musculus, singleCellBase

Subtypes: Neurons
Papers: Cell Type-Specific Transcriptomics Reveals that Mutant Huntingtin Leads to Mitochondrial RNA Release and Neuronal Innate Immune Activation
Tissue: Striatal

Markers, PMID 32681824 (1):
- NA
